Organism: Homo sapiens
Source: Harmonizome dataset TargetScan Predicted Nonconserved microRNA Targets
Set type: microRNA
Association: target gene-microRNA associations predicted using nonconserved miRNA seed sequences
Measurement: association by computational motif search

Genes (283):
BCDIN3D, TBC1D3, PRPSAP1, SYNJ2, GON4L, STYK1, CCDC148, LRRFIP2, TMEM212, GPX6, BATF2, NUDT7, PDCD4, RUBCNL, BMP8A, TBC1D3H, HEXIM1, ZC3H7A, STRA6, ESS2, TNNI1, RBM4, STX3, KBTBD4, CAMK4,
RTF2, SPSB4, CRTAC1, ELOA, IPO7, TRDMT1, CATSPERT, IL21R, DAZAP2, ACBD7, ODF2L, BSPRY, GSG1, TRIM44, SLC47A1, NDUFAF8, C1GALT1C1, ESYT2, DPY19L3, EXPH5, PRKCI, SNRPD3, ZNF10, USP28, TMEM25,
LSMEM2, MGLL, VWA5B1, KNG1, MRPL35, CASP2, PNPLA2, BAG1, BMP8B, PCP4L1, LOC200726, FBXL5, CCSAP, AK5, XAF1, ZIC3, ANKRD17, CD274, FRMD5, FAM218A, PANX1, CD1C, ITGA3, TRMT10A, FCAR,
MTTP, VSTM4, FOXN3, ZNF510, CPNE3, INSYN1, HNRNPL, ZNF587, MOB4, TMED5, PTGR2, BAAT, FGFR4, HSPE1-MOB4, EXOC2, ALDH1L2, BFAR, ALPK3, CEP44, DNAAF6, ZNF417, ANXA13, VPS13C, MARK4, ZBTB5,
CDC7, C6orf120, FMNL3, NUDT21, C22orf46P, KIF3A, RTL4, MCUR1, ZCCHC10, SPATA9, ANKRD31, RFX4, CADPS2, MASP1, HMGCL, BBOX1, CDV3, DUXA, CCDC97, SMU1, ANTXR2, MPL, BMPR2, DENND4C, PANK4,
STEAP3, ZNF404, NAA16, ZNF146, MPPED2, OPN3, SPIN2A, DYNLT3, ARSB, GSTM3, TBX18, CMPK2, SPIN2B, SLFN14, RXRB, ARSD, LGALS9, ST8SIA1, ARHGEF7, PIR, FPR3, BCLAF3, MS4A7, CLGN, SLC6A15,
LGALS9C, HNRNPA1, JAML, OSTF1, TRMT10B, PABPC4L, XRCC4, KLK13, DKC1, TXNDC15, FGF13, UNC5A, AP1S2, GCH1, PCDH18, ZNF674, DOCK4, SEC16B, FAM204A, PAK1, ABCB5, AAGAB, RPS6KB1, TBL1XR1, CLRN1,
NHLRC1, PTPRJ, ZNF441, CFAP206, SMAD9, FAM50B, SACK1H, WTAP, PARD6B, NRIP1, CHDH, UBE2B, FAM124A, INTS2, CBR4, ORC4, CDIN1, SKA1, TXNL4B, SOCS4, TAF4B, SLC35D3, KLHL13, FAR1, NAA30,
ARNT, RASAL2, TOM1L1, TSPAN6, TESPA1, ZXDC, PDGFRA, AGR3, C1orf21, ZSCAN26, SERPINA9, CEP70, ZNF398, KLHL23, ALG13, DYNC1LI2, PHOSPHO2-KLHL23, DCAF17, CFAP161, NBPF3, NKAIN2, GPD2, NKD1, C4orf17, GNB1,
TMED2, ADPRH, ESR1, ERBIN, PSMB5, ABCG4, DERA, SEM1, HOXA1, ZPBP2, SLC35B4, CDC73, EPPIN, SLC39A13, ATP5IF1, TNIP3, RECK, RNF112, ATP6V1C1, ABCA9, AOC2, ZMYND11, CALHM1, JAK1, TXNRD3,
MTRR, KLHL31, PREP, FPGT, EEF1AKMT3, UBE2F, CHURC1, NRG1, LARS2, LRP4, SLU7, ANKRD13B, NSD2, PTPN21, ASPNAT, ARFGEF2, PLD6, PML, SLTM, ZBTB26, ACTN1, ZFYVE16, C17orf78, DCAF5, DDX10,
PATE2, PAFAH1B2, STK32A, FADS1, DZIP1, ZNF561, PLCB4, PCDHB13

Set: hsa-miR-455-5p
Link: http://www.targetscan.org/cgi-bin/targetscan/vert_70/targetscan.cgi?mirg=hsa-miR-455-5p
